Set: regulation of multicellular organismal process
Species: Homo sapiens
Database: Harmonizome dataset GO Biological Process Annotations 2015
Description: Any process that modulates the frequency, rate or extent of a multicellular organismal process, the processes pertinent to the function of a multicellular organism above the cellular level; includes the integrated processes of tissues and organs. (Gene Ontology, GO_0051239)
Link: http://amigo.geneontology.org/amigo/term/GO:0051239
Set type: biological process

Genes (2168):
EPHA2 IL6 STAT1 NRAS CLEC4M THBD PDCD2 CRCP ANXA3 EPHA3 NOD1 RETN LTF TRPV4 NKX6-3 ROCK1 DCC ROBO1 ASCL2 LDB1 NEUROD2 PHOX2B CAMK4 MAP2K5 BAX
LGALS3 GPR173 ACP3 HMGB2 POMC ASB4 CORIN CSK FOXN1 COL1A1 OBSL1 HTR2A COL5A2 TLR3 FZD2 FZD3 NDRG2 OPRM1 SMAD3 SPON2 RAB11A CX3CR1 NEUROG2 ANXA6 MCC
FGF23 LRP4 P3H1 TGFB2 PHB2 PPIB CHRNB4 FRZB ISG15 CDC73 ADORA3 BCAR1 GOLGA4 TIA1 LGR4 EIF2AK3 POLR2L DDX41 UTS2R DHRS3 NTRK2 RACK1 MKX VTCN1 FOXN4
ZBP1 CPEB3 WDPCP PROM1 SLC8A1 F2RL1 PTHLH NGFR TNFRSF14 PPP2R3C SMAD1 NCMAP MAFF POLR3K AGT HLA-DOA MAST2 GRIN1 GRIN2A PELI3 ATOH1 NLRP10 OLFM1 SFMBT1 PF4
PASK SPAG9 RAI1 AHI1 ENPP2 LFNG MRE11 PIN1 SKIL NEGR1 SGPL1 NEFL EPHA1 KDF1 BASP1 KCNA1 PRKG1 CD3E DHX58 HSF1 SPEN OSR2 RXRA CACTIN ADA
SSH1 PRKCE SLC46A2 LIPG CAMP VAMP2 LRRK2 TRIM38 GLS SRI KCNE5 PI16 SIGIRR PER1 C1QBP AVPR2 CHN1 ZNF580 SMARCD3 HES5 ATF1 FYN ICAM1 PRKCQ EVL
ANGPTL3 FUZ HES3 KCNJ2 GAS6 KL RB1 TLR6 LOC102725035 NEUROD1 NEFM FOXO3 MPL LSM14A MYDGF CHSY1 EPHB3 AKAP6 YWHAH BMERB1 UBC HOXB3 POLR3B SAV1 PPM1B
STK24 CCND1 MLIP CACNA1B IL20RA EPHX2 INPP5K FGFR4 EP300 OPRK1 CCR3 SOX9 ARHGAP35 DUSP10 AHSG CEND1 CYP1B1 EPB41L5 UBB IL7R ITGB3 RPS6KA6 CD276 PAX2 CITED2
INHBA GH1 FURIN AVPR1B APBB1 ITGA2 CYBA PRKCZ PRLH OCSTAMP BTN2A2 MC4R TWIST1 CELSR1 MMD2 TNFRSF11B CD80 AAMP FNIP1 FGF7 GSX2 NCOR1 PTPN2 MRTFB MAPK8
MAP1B TAL1 LTBP3 CCBE1 SEPTIN7 CAMK2D FBXW7 SALL1 CD38 DRD2 ACIN1 POLR3C NOTCH4 EOMES EDN2 NLGN1 RAB11FIP5 NUMBL REST NTM PML SHH CYP4F12 PRMT1 CYP26B1
CIDEA CHAD ANXA5 DIO3 S1PR2 TRIM16 MYL9 IRF5 VANGL2 CNTN1 FGR SS18L1 RPS27A ISL2 GJD4 USP19 SERPINB3 TNFRSF1A SNAI2 ADGRB3 PBLD ADCY6 RAP2A CMA1 BCL10
BIN1 KCNA5 IDO1 WDR36 KIT ADORA1 ADRA2A LBP SOX10 CRHBP SART1 SULF1 ERBB4 KDM1A DYNLT1 XRCC6 MEFV CALCA SMAD4 IL6ST MYOCD KEAP1 RNF41 CREB3L1 PBX3
ANAPC2 TFE3 PIK3R6 PPARG AGTR1 IFIH1 POPDC1 POLR3D NPR2 NPPA GATA6 PTPN23 IRAG1 CYLD NFKB2 TSHZ3 POFUT2 ADAM8 ACE2 SNAP25 PTK2 ATP2A2 HES7 WNT9A SARM1
MALT1 RGS2 HILPDA HOPX DDX3X IRF3 TNFRSF4 FEZ1 SNW1 LMTK1 NFKB1 MUSK STK4 NPY2R MYOG PANX1 NOX5 CIB1 E4F1 CLEC6A HDAC7 BMP8A IL36R WWC2 ATXN2
DICER1 ERAP1 IL15 VAMP8 NPR1 SP4 WEE2 ASPN RPS19 NMUR2 EDNRB MYLK2 CPS1 S100A1 PLA2G6 ADRA2B MBP ADAMTS18 GPAM NELL1 BDKRB2 GPIHBP1 N4BP2L2 SCRT2 FFAR4
HSPB1 PACSIN1 PDCL3 NLRC3 TBX18 SMURF2 LRRC4C CCSAP FRS2 UTS2 IL27 CLIC2 DEAF1 NCF1 RIOX1 MEF2A STXBP5 TBXA2R FGF2 PRKCA TOB2 NGEF WNT3 ITGA3 C3AR1
PDK4 DAPK3 WWC3 JAK3 ADGRA2 MED1 AKT1 PRNP SELP NFATC4 KLK3 KLHL41 CD28 C1QTNF1 EIF2AK2 MYF6 ZEB1 CTNNBIP1 CARTPT ACSL6 CEBPG OFD1 SFRP4 SCGB1A1 CRP
GREM1 PROK2 ANXA1 SCRT1 SMURF1 NRP2 CD74 TBX20 PCSK9 CD58 SCPEP1 KNG1 YWHAE FADD ZPR1 BAD ADRA2C FGF10 CTLA4 DMPK PIK3CA ATF4 AZU1 DLL1 HNF1B
TSPAN8 PTF1A TBX1 NOS1 ADRA1A F7 TGFBR1 LAMA2 CDK5RAP2 FTO LRPAP1 CACNA1G MEPE PPP1R12B CPB2 DRD4 PRICKLE1 GPR21 DNM2 NMU C1QC DVL3 FAP ATG5 ADAMTS12
TLX2 NOS2 PURB ABCA7 FGF18 LAMA5 ATG7 DNMT3B PLXND1 GTF2I DACT3 TAC1 MLXIPL CHRM3 PDGFRA IL18 HCRTR1 GNA11 IL5 TTL RAC1 TBK1 PYCARD DSP BMP4
CAMK2G IL36B NKX6-1 CXCL12 CCR7 SPX RXRG IL9 MAPT ARHGDIA DPYSL3 CD274 LRRC17 TRIL RHOA FIG4 NLRP6 TRIM11 MYBPH PLAUR PTCH1 RAB11FIP3 TRAF2 EGR1 HLA-E
NFE2L2 CNN1 RBP4 GATA1 GSK3A ZBTB32 GDF2 TOB1 SLC27A1 AQP3 EPO RUFY3 HOXB7 KLF2 NRARP NFAM1 HOXC11 PTPRG TSC22D3 KLK6 NUPR1 KIF13B KATNA1 EFNA1 S1PR3
SEMA4D ABL1 NTF4 INS FZD5 ULK4 C5 NTRK1 BDNF TIAM1 FGF20 MEIS1 POU1F1 WNT2B SERPING1 SOX3 AVP VDR SPART GPR55 UBASH3B CHRM2 LRP6 TACR2 KCNE1
RIPK3 HSPB7 SEMA3F STATH GPD1L BTBD7 SETX PDLIM5 STK3 GSK3B BMP6 APCS GSTO1 SEMA3E DMTN REL HAND2 PTEN RNF10 IQGAP3 STAT5B MYD88 HSPD1 STAT6 NDFIP1
GUCY1A1 CDK1 RAG2 RAB25 HOXA5 TSPO UBE2V2 OR51E2 PRDX4 ESRRA ARHGDIB PRDM1 PGLYRP2 AMIGO1 BBS4 DMBT1 HYAL1 NKX3-1 MTMR2 HERC5 HNRNPK CTR9 RNF207 SUFU STK11
NOD2 TNFSF11 TLR2 CDKL5 GFAP RAG1 TGFB3 SYNDIG1 MTPN MATN1 PPARGC1B P2RY1 CCM2L BMP10 BBS2 MYL4 MC1R PDPN FOXJ1 ZNF703 RRAS MYCN PDCD10 CLEC4E FOXS1
APC EPHA4 TRPS1 FZD6 IFNL1 HHEX CTNNB1 VWC2L OVOL2 LOXL2 NR2F2 FBXO7 SMO MACROH2A1 GRM1 TIGIT FGF4 SOX6 SASH3 XDH CDH4 CX3CL1 GATA2 RND2 S100B
PDE4B CCL24 HIF1A ANKRD42 ZNF16 CDK6 ARHGAP4 TMEM79 PTGER4 TAFA4 MYRF SYTL2 ASB1 CLU RGS14 FGF9 UCN MYF5 VIL1 PTPRR POLR2H POLR2K IL10 DLG1 C3
FLCN LRP5 SERPINB7 PTPN6 VIP ITPKB ALOX15B CBLN1 GNAO1 DCT TBX5 SCARA5 HLA-DPA1 CD86 BMP1 GPR68 PRKX APOA2 GLI2 TMBIM1 CALR DCSTAMP PLXNB1 PMP22 TNFRSF8
ACVR1C APOD NDEL1 FOXO1 ATF2 ZAP70 IGF1 HDAC9 AP3D1 LZTS1 PRKD2 ERBB2 CDK5RAP1 TLR10 NAB1 SERPINC1 MAD2L2 HCAR2 RIGI ELF1 FZD1 RNF112 NRG1 NECTIN1 DLX1
HOOK3 MIXL1 PGLYRP1 FOXP4 MYOD1 SEMA4F ARHGEF2 ADAM17 RNH1 ATP11C PPARGC1A OSR1 NRXN3 FGF16 AIF1 KEL EAF2 STAB1 AKAP9 KIAA0319 SCN3B CD109 HYAL2 NLRP1 CIITA
PROCR CCL2 LEO1 SCX SLC22A5 ARF6 IKBKB NLRP12 TBR1 EREG BMP2K CARMIL2 DMD HDAC2 PDGFB BTK FKBP1B ANKRD1 PLCE1 LURAP1 SFRP2 SMAP1 GDF5 SELENOS GHRHR
PTGER3 OXTR TESPA1 RC3H1 DUSP6 BANK1 BMP5 TEK OMA1 DDX17 CAV1 KLKB1 NRCAM FSTL3 DUOXA1 MESP1 BMPR2 ARNT NR5A1 RNF216 OTUD7B OPRPN OSTN WNT4 ADAMTS7
KRT17 XCL1 ECM1 TBX3 PRPF19 LIG4 HMG20B LAMA3 LEP PRKDC HLA-DPB1 XRCC2 GHRH SMAD5 RNF125 TTC3 TMEM100 VASH2 FGG THOC5 CDKL3 MT3 JUND SIX2 MAP3K7
CD83 AGTR2 ACP5 PTPRD PTGS2 ZC3H8 PRKD1 ZNF536 YAP1 HMGB1 MAPK7 TESC NEUROG3 MTG1 GPM6B ID3 SCN1B HRC GRM5 CNMD IL23R ELL3 HRG PRKAA1 CAPN3
SRY DAB2 CD40LG NOS1AP MOB2 TLR8 RNF135 WNT2 CCR1 LTK NKX2-1 TMEM176B MUL1 GJA5 COL3A1 MIA3 IL6R HTR2B TRDN TRAF3 PHF14 F3 UQCC2 KMT2E WNT3A
PAXIP1 TENM4 STMN2 ADGRB2 RBM19 PLK2 POLR2E ADM LMCD1 TRPV3 SOX17 TRPM4 PRG4 SCIN ASTL GNAQ TP73 SRGAP2 FOXD1 ITGB1BP1 TC2N ADRA1B TRAF6 PRKAA2 CSF2
SRC RAB17 PRKCB ENC1 OGT STAR CNR1 LRRFIP1 GBA1 PER3 MAGED1 CGAS CACNA1D FOS APP NHERF1 FEZF1 NOTCH3 ERRFI1 SOX2 MYH6 ADIPOQ RORA DDIT3 SOX11
PROK1 DDR2 IL17A MGP THOC1 ETV5 ADM2 SLC6A4 CDC50A CACNA2D2 WWTR1 MYADM IL36A GPX1 AFG3L2 PDCD6 DDX5 LINGO1 LMO2 TNMD HNF4A JAK2 OTX2 ECT2 TACSTD2
CLIC1 IAPP POLR3A SLN YWHAG ANGPT4 WARS1 TP63 SHANK1 NPHP3 WDR1 MFAP4 SLC11A1 NFE2 SENP1 GFI1 OTP NR1H2 RHOB CCN1 IRF1 MMRN2 CTNNA3 COL4A2 REG3A
CYP2J2 SRGAP2C NPPC WT1 HTR2C HDAC6 NKX3-2 UBE2D3 FZD7 CD2 EGLN1 RARA BRCA2 GDF6 EFEMP1 BRINP3 PALM FLT3LG AXIN2 ESR1 ITPKA BST2 UBA52 NLRP4 TNFSF4
BTG1 ISLR2 C5AR2 ATP1B1 FFAR3 LMX1A ABL2 IGFBP5 JAG1 CTTN MED12 CMKLR1 COL4A3 CNOT1 APLF CUX2 NRK POLR3GL MYL2 RREB1 OPCML UTS2B CD46 IL20 TBC1D23
ANO6 DVL1 NR4A2 TGFB1 AMTN EPX SRGN PGLYRP4 CFL1 SLC9A1 CSF3 MEGF10 TBX2 TNFRSF21 LEF1 ADAMTS9 VAV2 NPTN NDNF CARD11 ULK1 FEZF2 FGF8 AGRN SCARB1
CAPRIN2 TNFSF15 CDKN2B SUCO CCR2 FKBP4 MAG ZP3 KRT1 APOLD1 IL23A PREX1 GPC1 CSNK2B HEYL DMRT2 STX2 ADK NPFF RGS6 IL17RA CACNA1H TGFBR3 DOCK7 CRIPTO
ZBTB16 KCNIP2 CD40 HOXD11 ID1 RSAD2 TIMP1 IRAK3 ARRB2 PAX9 IGF2BP3 LTB CHRD TMEM176A CYSLTR2 IL13 TIE1 FGFR1 USF1 CACNA1C WNT10B ATP6AP1 NGF IL17RC ARFGEF2
NPPB BMAL1 ISL1 SPR DES ZHX2 RELN GFRA4 PLG MEIS2 TICAM1 SPRY1 TEC CUX1 PYGO2 TFRC SSTR2 IGF2BP1 YBX3 MMP20 PPP3CA THBS2 SCN2B ANGPT1 CYSLTR1
MAPK13 FES SPARC MTG2 SIX4 FLT3 GLP1R ITCH PDE3B TUSC2 SLIT2 EBI3 SNTA1 CSRP3 PAF1 ETS1 BCL2L11 ETV2 CASP5 CRY1 PCID2 IL27RA WNT11 APOC1 POLR1C
DRAXIN DVL2 RAPGEF3 NR1H3 IFNAR1 CARM1 ENPP1 KRIT1 COBL KCNG2 CSF1R PTPRM NKD1 FERD3L NIPBL RHEB PROS1 CHID1 IL21 CNTN4 TH PRKCI LATS2 NBR1 GLMN
NRP1 THPO DKK1 IRF4 RFX3 SGIP1 GCNT2 TFAP2C PLAC8 GRK2 CIT HIPK1 NFKBIB CRX HEMGN AQP1 DISC1 TNFSF13 ABCG8 EFNB2 ULK2 MARK2 AXL THRA TNFRSF13C
DHX9 PDGFA KCNJ12 CXCL8 INHA JUN DTX4 SFTPD GTF2IRD1 FLT4 ROR2 RAB11FIP1 ALOX12B TCF3 THBS1 IFT122 REG3G IL36RN CDK5R1 NLGN3 MAVS AGPAT2 P2RX4 FGFR3 IL12RB2
SHOX2 USP2 ENG TRIM32 BCAS3 HPN IL1RAPL1 GATA4 RARB RAPGEF2 CBFA2T2 LCK IL7 CALCRL ARHGEF1 ASCL1 HOXB8 SEMA5A BGLAP SEZ6 THRB DAB1 LUC7L TNR BCL6
TIRAP INSL3 IFT88 DTX1 GHSR MEGF8 ATP8A2 SEC24B NFIB TNFRSF11A FSHR IGLON5 TGFBR2 DLL4 GAL IL2RA MAP2K1 INSR SVBP MYH7 PTPN11 TWF2 PIK3CG PROX1 HOXA2
PKDCC GPRC5B APOA5 CDK5RAP3 ADGRL1 NAB2 HPSE TNNI2 MIB1 SPINK5 NOCT ITGB1 BRINP2 PSEN2 MAPK8IP3 FXYD1 PDE3A DMRT1 PRKACA CXCL10 STC2 WNT7A PDGFRB STRAP MSTN
PAQR3 NRXN1 IL33R LIMS2 ATXN1L MECP2 HMGB3 RMP64 SHANK3 PNP FGF1 CRTAM IFNG CTHRC1 SEMA3A PER2 RFX4 DHX36 ROCK2 NFYA HBEGF PBX1 LPAR1 PAX8 HOXA11
CHUK PLAU AMELX TNNT1 CASQ2 PRG2 TACR3 JUP CHIA ACOD1 HLA-G ACVR1B ANGPTL4 SERPINE2 GHRL F2R FRMD7 SCN5A ENPP4 NLRX1 METRNL CLIC5 CXCR4 NEURL1 ATF5
TMIGD2 ATP2A1 CTSH SYNGAP1 GPR149 ALOX12 CCL20 ANK2 FGFR2 RET GRHL3 HDAC3 SNAI1 PKP2 MAPK9 CACNA1A OXT BRINP1 IRX5 NFKBIL1 CD101 RARG SLIT1 THBS4 VNN1
IL1RN AREG MGLL CUL7 PLXNA3 CXCL13 GORASP1 MAEL CLEC5A MTDH BEND6 IL5RA ACVR2B TPM1 SERPINE1 PLCB1 KANK1 SULF2 ZBTB1 TFAP2A ADGRB1 ITGB2 SKI FCN1 ELAVL1
ANXA2 ACKR1 TNFRSF12A TLR4 COL5A1 HRH1 APOC3 LYN DIXDC1 CBLN2 TNF SEMA4A KCNMB2 PTGDS PCBP2 ETV4 SCAMP5 TCF4 P2RX1 SPOCK1 DRD3 VSIG4 ADRB3 MET ABCG5
SERPINF2 LRG1 IKBKG HHLA2 ECE1 IL12A MEN1 PRXL2A IL12RB1 APOE PDPK1 NOS3 DLL3 SFRP5 MC3R FCER1A ATG12 PTH BCL2 BCL11B IL1A BMPR1A SORL1 VAX1 BLTP1
TENT5A IFITM1 POU3F2 SFN ZFPM2 PTK2B HLX RIPK2 GPR37L1 IKBKE LHX1 FOXA2 PQBP1 RSPO1 GAA FGF13 CAMK1 ZNF488 TWIST2 ADAMTS20 TRIM25 ARHGEF15 TAC4 PRKCH UMODL1
TCF12 IRF8 ZNF675 HGF PARK7 SMAD2 LIN28A CLEC9A FUOM DBN1 MITF TRIM27 ZNF287 HCRTR2 CELF1 ADD1 NTF3 CADM1 GLIPR2 SUPT6H FAM20C PRG3 TPH1 CLPTM1 BARHL2
AP3B1 APOH CREBBP CD36 FLRT2 CNOT3 NSMF FA2H ARSB CEBPA GATA3 CLCF1 FCER1G CYP27B1 PROC ZEB2 NLGN2 NLRP2 HTATIP2 CNTF PPM1F HIF1AN TBX6 ATP1A1 ELANE
GPR161 TGFB1I1 NPVF ZFHX3 GDF3 BMP2 PTK7 EXOSC3 CTNNA1 HIPK2 CDK5 PRELID1 IQGAP1 KNDC1 FLT1 RABGEF1 NTN4 CENPF F2 PLCG1 CDKN1B IL20RB AMOTL1 PRKACB GDI1
AURKA PTK6 SERPINB2 HAP1 HRH2 FOXO4 ACE PDCD1LG2 ALB IL17B MSX2 LIMK1 GPLD1 RAB7B NR2F1 PAK3 GJA1 RBPJ IFT54 CCK LBH PDE5A SIGLEC15 NUMB CELF2
CRH CST3 IFNA2 COL14A1 POR CCL19 SYK SOCS5 PPARD KAT5 FXN CNTN2 CUL4A CHRNB2 EDNRA CARD9 POLR2F UCN2 DPYSL2 CD24 IGSF5 EYA1 CD27 WNT6 TNNC2
EGR3 TNFAIP3 UNC5D CCNB1 AKIRIN2 ADGRG1 EMP2 MIF FAS PDLIM7 HMGA2 CCDC88A SOX15 LCAT PLAG1 KIF14 DSC2 SRPX2 KCNJ10 WNT9B NF1 PDE4D NPNT IL3 PGLYRP3
GPER1 TRIB2 RPS6KA4 TBXAS1 CHI3L1 WWC1 FOXC1 SFRP1 PGF IFNB1 KRT84 KIDINS220 CAPN7 PRLR KCNB2 IL1B STING1 CYB5D2 ADAM9 TMEM64 PCM1 LAMA4 STRA8 VASH1 GDNF
CDH1 NKX6-2 WNT1 VSIR CAV3 KCNQ1 HCN4 GNRH1 TLR7 VEGFA IL26 GDPD5 EGR2 GLRA1 NLRP3 KCTD11 NSD2 SHTN1 IL2 LTA ASPA POLR3H CCL3 RCOR1 CCL11
OPRD1 ATP2B4 TNNI1 NEUROG1 OTUD5 BRCA1 ZSWIM6 GRHL2 ILK FOXP2 FLVCR1 HMOX1 PHOX2A ASXL2 WNK4 TNFRSF9 RTN4 SRCIN1 HEY1 PAEP NCKAP1L SP100 GDF9 INPP5J HEG1
KATNB1 EPHB1 PRKCD TLR5 ADRB1 HOXD13 INPP4B ADORA2B EPHB2 SLC6A3 TNKS2 TUT4 ATRAID TLX3 MYC TLE6 TRPC3 PIK3R1 IFI16 MAPKAPK2 CD4 RAPGEF1 PTPRO TXK PARD3
ANGPT2 DSG2 AVIL MBD5 APOC2 RELA WNT5A LGMN ORM1 GALR1 NKX2-5 IST1 AKAP13 HDAC5 CDON HSPB6 SSC5D PLAT TCF7L1 AFAP1L2 TRADD CRB2 TRIM21 VWC2 NEDD4
TMPRSS6 WDR77 FSHB PYDC1 VTN TMF1 MYLIP RNF6 TNNI3 RGCC RORC CCN2 RUNX2 HMGCR HDAC4 SAA1 PPP2CA LAMA1 THY1 TRPV2 SDC2 ZFPM1 SPTBN4 INHBB ANKH
RHBDD1 TYROBP ZNF335 RLN2 KLF13 SERPINF1 FFAR2 MAP2K3 OPTC EDN3 MYB FOXP3 RAB8B MYL3 MACROH2A2 LAG3 KCNH2 OGA LITAF MYL5 STAT3 VAMP3 TEAD3 DAB2IP CRHR2
PRCP WASF3 MYBPC3 ASMT MAF MEF2C TLR9 ZHX3 CSF1 NFKBIA CD14 TRIM15 CLOCK CNOT2 KDR XK LDLRAD4 VIM DBH RPS6KA5 RYR2 UBASH3A IL33 XRCC4 ADRB2
HCRT WNT7B HAX1 CAMK2B FGF3 SOX13 OVGP1 MMD LRP8 UCMA ACVR2A XRCC5 POPDC2 DMRTA2 ACACB TCF7L2 TBX21 ID4 MAN2A1 SIX3 MAFB ADCYAP1 SOST TWSG1 APOA1
SSH2 C1QTNF3 SIPA1L1 OMG SDHAF2 NOX1 LIMD1 DMRT3 EPAS1 MAFG FGA MACF1 STAT5A TIMP2 SPI1 POLR1D ACVRL1 S1PR1 PIAS2 CNPY2 WNT10A KCNE2 L3MBTL1 PLEK BMPER
LRRC4B CSN2 FOXA1 TNNT3 KITLG BAMBI TFF2 S1PR5 NCOA3 CLC LNPK EGFR RTN4R PTGIS KLK8 ZBTB46 TREX1 RIPK1 SP6 NLRC5 LPAR3 IL12B COMT GHR NFKBID
GSTP1 CARD8 C6 STAB2 IKZF1 SH3BGRL3 GNAS GP1BA NR2C2 CASP8 CDH3 P2RY2 RELB GSTM2 SOX14 HES1 KCNMB4 FBXW8 CAPRIN1 MMP9 AMOT FBN2 ARRDC3 SNX4 TXLNG
F11 PAX6 CEBPB FGF21 NOTCH1 CBLB TAX1BP1 SIX1 SNX6 SOX8 IL4 PHOSPHO1 JPH2 ZP4 TACR1 TENM3 DGUOK LILRB4 CD34 CAMK1D CITED1 RANGRF TNNC1 TRIM67 MTOR
EDN1 HMG20A CREB1 OLIG2 TLR1 ATRN SLC39A12 GP5 PTPRZ1 PSEN1 RAP1A IL4R ZFP36 IKZF3 CRHR1 STK25 GPRASP3 IL17F SCN10A ANKRD54 CA2 VASN PRL GLG1 HOXD3
CASP1 BCL9L SNAPIN POLR3F ANKRD26 ZC3H12A SREBF1 CMYA5 BCOR NR1D2 PAFAH1B1 IL17C LILRB1 ARRB1 IL18R1 NR2E1 FBXO22 ZNRF3 TGIF1 SCARF1 NTN1 CXCR2 HOXA7 ROBO2 B4GALT1
ATP1A2 ASIC2 DLX5 MSX1 LIF GABPA GRIN2D ASPM NAP1L2 CTDSP1 RUNX1 ATP6AP2 KIF20B CASQ1 NKAP RAP1GAP2 CHD7 NPY1R KLF10 DSCAM GLI3 GDF7 PFN1 AGPAT1 PLXNB2
XBP1 PPP1R16B SCN11A PFN2 RBFOX2 SPP1 FST CDC20 CFTR NTRK3 NREP SMAD7 SMOC1 NKX2-2 RBM15 SOD1 GLRX3 IGF2BP2 METRN CHRNA3 MARVELD3 FN1 CD2AP LRRC32 TRIM56
MAGI2 DDAH1 SERP1 GRID2 POLR3G SASH1 AVPR1A HOXA9 SPHK1 KLF4 PELI1 GPAT4 RNF128 HS3ST5 LSAMP VLDLR SSH3 TNFSF9 TNIK NODAL TP53 VEGFC EZH2 NDRG4 RPS6KB1
TNNT2 FOXC2 LGALS1 MKKS RASSF2 PAX3 P2RX7 HTRA2 BMP7 PLN TULP3 ID2 IRX3 NCS1 PTPRJ KRT36 IL34 SKIC8 IFITM5 DLX2 ARX GAMT SIRT2 SOX5 SRSF6
CYP4F2 LBX1 POU4F1 FAT4 SNX3 SCN4B FOXP1 STC1 UBA7 IHH ACVR1 IL36G NOG MAPK14 SEMA7A AIM2 ADRA1D SGK1 F12 NPHS1 BMPR1B TSPAN12 BPI TG RAMP2
AGGF1 EGF VAMP7 FASLG CFL2 BCL3 HEY2 NCOA1 ACTR3 UBE2L6 IRF7 SRF ITM2C PLXNA4 PLK5 ANXA4 PHLDA2 FGB
